mitochondrial transport (GO:0006839)
Mus musculus, miEAA, GO Annotations indirect mature

microRNAs (61):
mmu-miR-105, mmu-miR-1187, mmu-miR-1198-5p, mmu-miR-133a-3p, mmu-miR-149-5p, mmu-miR-150-5p, mmu-miR-17-5p, mmu-miR-184-3p, mmu-miR-1943-5p, mmu-miR-1971, mmu-miR-1981-5p, mmu-miR-1a-3p, mmu-miR-1b-5p, mmu-miR-210-3p, mmu-miR-223-3p, mmu-miR-26a-5p, mmu-miR-291a-3p, mmu-miR-294-3p, mmu-miR-295-3p, mmu-miR-297a-5p, mmu-miR-297b-3p, mmu-miR-302a-3p, mmu-miR-302b-3p, mmu-miR-302d-3p, mmu-miR-3057-5p,
mmu-miR-30e-5p, mmu-miR-3110-5p, mmu-miR-324-3p, mmu-miR-329-3p, mmu-miR-340-5p, mmu-miR-362-3p, mmu-miR-425-5p, mmu-miR-466a-3p, mmu-miR-466a-5p, mmu-miR-466b-3p, mmu-miR-466c-3p, mmu-miR-466d-3p, mmu-miR-466d-5p, mmu-miR-466e-3p, mmu-miR-466e-5p, mmu-miR-466f-3p, mmu-miR-466i-3p, mmu-miR-466i-5p, mmu-miR-466k, mmu-miR-466l-5p, mmu-miR-466m-3p, mmu-miR-466n-5p, mmu-miR-466o-3p, mmu-miR-466p-3p, mmu-miR-466p-5p,
mmu-miR-466q, mmu-miR-467g, mmu-miR-5098, mmu-miR-511-3p, mmu-miR-5125, mmu-miR-5127, mmu-miR-654-3p, mmu-miR-692, mmu-miR-709, mmu-miR-883a-5p, mmu-miR-9-5p
